Organism: Homo sapiens
Source: Harmonizome dataset COMPARTMENTS Text-mining Protein Localization Evidence Scores
Set type: cellular component
Association: protein-cellular component associations from automated text-mining of biomedical literature
Measurement: association by text-mining

Genes (17):
- SAMM50 (SAMM50 sorting and assembly machinery component)
- TOMM40 (translocase of outer mitochondrial membrane 40)
- TOB1 (transducer of ERBB2, 1)
- TOMM5 (translocase of outer mitochondrial membrane 5)
- ANKS3 (ankyrin repeat and sterile alpha motif domain containing 3)
- TOMM7 (translocase of outer mitochondrial membrane 7)
- ANKS6 (ankyrin repeat and sterile alpha motif domain containing 6)
- MTX2 (metaxin 2)
- MTX1 (metaxin 1)
- ASMT (acetylserotonin O-methyltransferase)
- TOMM20 (translocase of outer mitochondrial membrane 20)
- IMMT (inner membrane mitochondrial protein)
- INPPL1 (inositol polyphosphate phosphatase like 1)
- EPHA2 (EPH receptor A2)
- VDAC2 (voltage dependent anion channel 2)
- VDAC1 (voltage dependent anion channel 1)
- EPHA1 (EPH receptor A1)

Gene list: mitochondrial sorting and assembly machinery complex
A large complex of the mitochondrial outer membrane that mediates sorting of some imported proteins to the outer membrane and their assembly in the membrane; functions after import of incoming proteins by the mitochondrial outer membrane translocase complex. (Gene Ontology, GO_0001401)
